Organism: Drosophila melanogaster
Source: Alliance of Genome Resources curated wild-type expression

Genes expressed here (2):
- Gr5a (Gustatory receptor 5a): (adult stage, in situ reporter) PMID:19217375
- Gr64f (Gustatory receptor 64f): (adult stage, in situ reporter) PMID:25702577

Structure: sugar-sensing neuron of labellar taste bristle
A sugar-sensing neuron that innervates a taste bristle of the labellum (Montell, 2009). There is one such neuron in each sensillum of the labellum and they all express Gr5a and Gr64f (Weiss et al., 2011).
Identifier: FBbt:00058156
Synonyms: labellar taste bristle type A gustatory receptor neuron; sugar-sensing neuron of the labellum; type A GRN of labellum
Parent terms: is a labellar taste bristle chemosensory neuron; is a sugar-sensing neuron of taste bristle
